Organism: Homo sapiens
Source: Rat Genome Database disease ontology annotations
Evidence codes: IAGP association of genotype and phenotype

Genes annotated directly (1):
- MED17 (mediator complex subunit 17): IAGP from ClinVar; IAGP from OMIM; IAGP from ClinVar PMID:16199547; 4 more

Disease: infantile cerebral and cerebellar atrophy with postnatal progressive microcephaly
A brain disease characterized by cerebral and cerebellar atrophy, postnatal progressive microcephaly and intellectual disability that has material basis in homozygous or compound heterozygous mutation in MED17 on 11q21.
Identifier: DOID:0111262
Synonyms: MED17-RELATED CONDITION; postnatal progressive microcephaly, seizures, and brain atrophy; postnatal progressive microcephaly with seizures and brain atrophy
Parent terms: is a autosomal recessive disease; is a microcephaly; is a visual epilepsy; is a Atrophy; is a brain disease
